Organism: Homo sapiens
Source: Gene Ontology annotations
Aspect: biological process
Evidence codes: IEA electronic annotation; IMP mutant phenotype; ISS sequence or structural similarity; TAS traceable author statement

Genes annotated directly (5):
- FKBP1A (FKBP prolyl isomerase 1A): involved in, TAS (part of protein maturation) PMID:11322937
- FKBP1B (FKBP prolyl isomerase 1B): involved in, TAS (part of protein maturation) PMID:11322937
- HSPD1 (heat shock protein family D (Hsp60) member 1): involved in, ISS
- LONP1 (lon peptidase 1, mitochondrial): involved in, IMP PMID:33431889
- TUBA1A (tubulin alpha 1a): involved in, IEA

Further genes annotated to more specific terms (7):
- DNAJC2 (DnaJ heat shock protein family (Hsp40) member C2)
- ENTPD5 (ectonucleoside triphosphate diphosphohydrolase 5)
- HSPA14 (heat shock protein family A (Hsp70) member 14)
- PBDC1 (polysaccharide biosynthesis domain containing 1)
- SELENOF (selenoprotein F)
- TELO2 (telomere maintenance 2)
- UGGT1 (UDP-glucose glycoprotein glucosyltransferase 1)

GO term: 'de novo' protein folding
The process of assisting in the folding of a nascent peptide chain into its correct tertiary structure.
Identifier: GO:0006458
Synonyms: nascent chain protein folding
Parent terms: is a protein folding
Child terms with annotated genes: 'de novo' cotranslational protein folding (4); 'de novo' post-translational protein folding (3)
